Organism: Macaca mulatta
Source: Gene Ontology annotations
Aspect: biological process
Evidence codes: IBA biological aspect of ancestor; IEA electronic annotation

Genes annotated directly (2):
- TFAP2B (transcription factor AP-2 beta): involved in, IEA
- TGFB2 (transforming growth factor beta 2): involved in, IEA

Genes annotated directly: involved in, IBA (21):
- PAX2 (paired box 2)
- PAX4 (paired box 4)
- BHLHE22 (basic helix-loop-helix family member e22)
- NEUROD1 (neuronal differentiation 1)
- NEUROG1 (neurogenin 1)
- NEUROD2 (neuronal differentiation 2)
- MYO7A (myosin VIIA)
- MYO7B (myosin VIIB)
- OLIG3 (oligodendrocyte transcription factor 3)
- OLIG2 (oligodendrocyte transcription factor 2)
- NEUROG2 (neurogenin 2)
- ASCL2 (achaete-scute family bHLH transcription factor 2)
- PAX6 (paired box 6)
- ATOH7 (atonal bHLH transcription factor 7)
- PAX8 (paired box 8)
- PAX5 (paired box 5)
- NEUROD6 (neuronal differentiation 6)
- NEUROG3 (neurogenin 3)
- ATOH1 (atonal bHLH transcription factor 1)
- BHLHE23 (basic helix-loop-helix family member e23)
- ASCL1 (achaete-scute family bHLH transcription factor 1)

Further genes annotated to more specific terms (223):
A0A1D5QA68, ABCB5, ACTL6A, ACVRL1, ADAM10, ADAMTS18, ALDH1A3, ANGPTL7, AP3D1, ARL6, ATF4, ATF6, ATP2B2, ATP6V1B1, ATP8A2, ATP8B1, BFSP1, BLOC1S3, BLOC1S6, BMP6, BMP7, BMPR2, C11H12orf57, CACNA1C, CALB1,
CEP290, CHD7, CHRDL1, CLDN19, CLDN3, CLRN2, CNGA3, COL2A1, COL4A1, COL5A1, COL5A2, CRB1, CRB2, CRYAA, CRYBA1, CRYBA2, CRYBA4, CRYBB1, CRYBB2, CRYBB3, CRYGA, CRYGB, CRYGC, CRYGD, CRYGN,
CRYGS, CYP1B1, CYP26B1, DCLK1, DCX, DLL1, DRD2, DZANK1, ECE1, EDNRA, EFEMP1, EPHA2, EPHA4, EPHB2, EYA1, EYA4, FBN1, FBN2, FOXE3, FOXF2, FOXL2, FOXN4, FREM2, FZD4, FZD5,
GABRA5, GABRB2, GABRB3, GATA3, GDF3, GJB2, GPM6A, GRXCR1, GSC, HDAC1, HES5, HIPK1, HIPK2, HMX3, HOXA1, HPN, IFT122, IFT88, INHBA, INTU, JAG1, JAG2, KCNQ1, KDM2B, KRT12,
LCTL, LHX1, LHX3, LIM2, LOC696443, LOC711450, LRIG1, LRP5, MAB21L1, MAB21L2, MAF, MCM2, MED1, MEGF11, MEIS1, MEIS2, MEIS3, MFAP2, MFAP5, MSX1, MYO3B, MYO6, NECTIN1, NECTIN3, NEUROD4,
NF2, NHS, NIPBL, NKX2-6, NOG, NRL, OC90, OPN4, OPN5, OSR1, OTOL1, OTOP1, PAFAH1B1, PBX1, PBX2, PBX3, PBX4, PCDH15, PDE6A, PDE6B, PDGFRA, PDGFRB, PHACTR4, PI4KB, PITX2,
PLAAT3, PLS1, PMEL, POU3F4, PRICKLE1, PROM1, PROX1, PROX2, PRSS56, PTF1A, PTPN11, PTPRM, PXDN, RAB3GAP1, RBP4, RD3, RDH13, ROR1, RORB, RS1, SAMD7, SAXO6, SDK2, SH3PXD2A, SH3PXD2B,
SIPA1L3, SIX1, SIX3, SIX4, SIX6, SLC1A1, SLC30A4, SLC39A5, SLC4A7, SLC6A3, SMARCA4, SMARCD3, SMCHD1, SMG9, SMOC1, SOBP, SOD1, SOX11, SOX4, SOX9, SPARC, STOX1, STRA6, SVEP1, TBC1D32,
TBX2, TBX3, TDRD7, TENM3, TH, THY1, TIFAB, TMEM132E, TMIE, TMOD1, TPRN, TSKU, TSPAN12, TTC39C, USH1C, USH2A, WDPCP, WHRN, WNT10A, ZDHHC16, ZHX2, ZIC3, ZNF513

GO term: sensory organ development
The process whose specific outcome is the progression of sensory organs over time, from its formation to the mature structure.
Identifier: GO:0007423
Synonyms: sense organ development
Parent terms: is a animal organ development
Child terms with annotated genes: eye development (156); ear development (75); nose development (7); tongue development (8); neuromast development (1); otic vesicle development (3); sensory organ morphogenesis (97)
